Non-coding RNA: tRNA: production
Caenorhabditis elegans, WormCat

Genes (67):
- Y41D4A.6 (Amidase domain-containing protein;Glutamyl-tRNA(Gln) amidotransferase subunit A, mitochondrial)
- hars-1 (Histidine--tRNA ligase)
- dus-2 (DRBM domain-containing protein)
- tgt-2 (Queuine tRNA-ribosyltransferase accessory subunit 2)
- fars-1 (phenylalanine--tRNA ligase)
- sars-2 (serine--tRNA ligase)
- nars-1 (Asparagine--tRNA ligase, cytoplasmic)
- pars-1 (proline--tRNA ligase)
- C24G6.8 (putative peptidyl-tRNA hydrolase 2)
- dars-2 (Aminoacyl-transfer RNA synthetases class-II family profile domain-containing protein)
- cars-1 (Cysteine--tRNA ligase, cytoplasmic)
- tgt-1 (Queuine tRNA-ribosyltransferase catalytic subunit)
- vars-1 (valine--tRNA ligase)
- tsen-54 (tRNA-splicing endonuclease subunit Sen54 N-terminal domain-containing protein)
- fars-2 (phenylalanine--tRNA ligase)
- rars-2 (putative arginine--tRNA ligase, mitochondrial)
- iars-1 (Isoleucine--tRNA ligase, cytoplasmic)
- glp-4 (Valine--tRNA ligase)
- mttu-1 (putative mitochondrial tRNA-specific 2-thiouridylase 1)
- lars-2 (leucine--tRNA ligase)
- rars-1 (putative arginine--tRNA ligase, cytoplasmic)
- ears-1 (glutamate--tRNA ligase)
- Y94H6A.12 (peptidyl-tRNA hydrolase)
- Y43B11AR.3 (TruB_N domain-containing protein)
- fars-3 (Phenylalanine--tRNA ligase beta subunit)
- pstk-1 (Phosphoryl Seryl-TRNA (Ser/Sec) Kinase)
- tsen-34 (tRNA-intron lyase;tRNA_int_endo domain-containing protein)
- wdr-4 (tRNA (guanine-N(7)-)-methyltransferase non-catalytic subunit)
- aars-2 (Alanine--tRNA ligase, cytoplasmic)
- Y37E11B.5 (tRNA-dihydrouridine(47) synthase)
- wars-1 (Tryptophan--tRNA ligase, cytoplasmic)
- yars-2 (Tyrosine--tRNA ligase)
- seld-1 (putative selenide, water dikinase)
- lars-1 (Leucine--tRNA ligase)
- xpo-3 (Exportin-T)
- pus-1 (Pseudouridylate synthase 1 homolog;tRNA pseudouridine synthase)
- iars-2 (isoleucine--tRNA ligase)
- rtcb-1 (RNA-splicing ligase RtcB homolog)
- Y32H12A.6 (Flavodoxin-like domain-containing protein)
- Y47D3A.14 (CMP/dCMP-type deaminase domain-containing protein)
- tars-1 (Threonine--tRNA ligase, cytoplasmic;threonine--tRNA ligase)
- prx-10 (Peroxisome biogenesis factor 10;Tryptophan--tRNA ligase, mitochondrial)
- pars-2 (Anticodon-binding domain-containing protein;Proline--tRNA ligase;putative proline--tRNA ligase, mitochondrial)
- R03D7.2 (DNA2/NAM7 helicase-like C-terminal domain-containing protein)
- kars-1 (Lysine--tRNA ligase)
- ears-2 (Nondiscriminating glutamyl-tRNA synthetase EARS2, mitochondrial)
- C12C8.t3 (tRNA-Gly)
- aars-1 (Alanine--tRNA ligase, mitochondrial)
- qars-1 (glutamine--tRNA ligase;putative glutamine--tRNA ligase)
- tut-1 (Cytoplasmic tRNA 2-thiolation protein 1)
- mars-1 (Methionine--tRNA ligase, cytoplasmic;tRNA-binding domain-containing protein)
- dars-1 (Aspartate--tRNA ligase, cytoplasmic)
- Y105E8A.20 (Methionine--tRNA ligase)
- secs-1 (O-phosphoseryl-tRNA(Sec) selenium transferase)
- sars-1 (putative serine--tRNA ligase, cytoplasmic)
- Y73B6BL.29 (tRNA pseudouridine synthase)
- mtcu-2 (Protein MTO1 homolog, mitochondrial)
- nars-2 (Aminoacyl-transfer RNA synthetases class-II family profile domain-containing protein)
- tag-124 (putative tRNA pseudouridine synthase tag-124)
- tsen-2 (tRNA-intron lyase)
- mtcu-1 (TrmE-type G domain-containing protein)
- gro-1 (C2H2-type domain-containing protein)
- yars-1 (Tyrosine--tRNA ligase)
- C45G9.2 (putative tRNA-dihydrouridine synthase-like protein C45G9.2)
- gars-1 (Glycine--tRNA ligase)
- F36A2.2 (tRNA-dihydrouridine(16/17) synthase)
- Y66D12A.7 (Glutamyl-tRNA(Gln) amidotransferase subunit C, mitochondrial)
